Organism: Homo sapiens
Source: Harmonizome dataset DISEASES Text-mining Gene-Disease Association Evidence Scores
Set type: disease
Association: gene-disease associations from automated text-mining of biomedical literature
Measurement: association by text-mining

Genes (184):
CD4, TNF, CD79A, FN1, ALB, CYCS, ACE, TGFB1, MUC1, CXCL8, CCL3, IL2, B3GAT1, ZNF17, CXCR3, IL2RA, C5AR1, SOD2, MPO, EAPP, CXCL10, ICAM1, FLNC, IL1B, LYZ,
PI3, HARS1, CPM, CAPS, IL6, ELANE, BANF2, CCL2, IL1A, ITGAL, SELL, GUSB, IRF5, CEND1, SFTPD, LTV1, CD80, HLA-DRB1, CD72, MUC3A, RGS3, ITGAM, CD19, PARP9, SLC35G5,
CWC15, RPL32, IL4, SERPINA1, TSR1, PLG, LRBA, SLC38A4, CXCR2, KCNK18, CCN2, CD86, CXCR1, CXCR6, GCSH, SLC7A4, FASLG, PDGFB, CXCL1, VCAM1, SLAMF6, CRP, XCL1, HYAL2, PARP15,
PARP14, CD276, NRN1, BATF2, KNG1, CXCL9, OAT, IL10, CSF2, TIMP1, B2M, THBD, SELE, CXCL16, CPN1, CCR2, MMP9, C4B, DSC1, OAZ1, AGO1, NCF2, AMT, DCTD, AMY1B,
AMY1C, AMY1A, DERL1, TNKS2, CCR5, CD1A, TSPO, NT5C1A, FOXP3, CD244, CD14, LTA, PPT2, CPB2, GLRX, TRPV1, LPO, PFN2, ANPEP, NELFCD, EDN1, NCF4, MCM7, TGFB2, FIP1L1,
HECA, RETNLB, HLA-A, CCL5, PIK3C2A, OR2AG1, TAC1, IL15, CCR6, AARS1, CAT, NCAM1, PPL, WNT7A, RAG1, CCL15, HMOX1, STAT4, MYD88, HM13, TMTC1, CASP9, EDNRB, DCD, CHRM2,
PNPLA6, CLTC, ZFPM1, S100A6, PRKD1, RPS19, EPHX1, GSTP1, GPANK1, HMBS, WDFY2, MS4A2, NTF3, SRI, HLA-DPB1, CCL17, TES, CA2, MUC2, CTRL, CYP2E1, PKD1P6, GSTT4, GSTT1, CYP1A1,
GSR, CALM3, CALM2, CALM1, GATA3, POMC, PKD1, GSTM1, GGT2P

Gene set: extrinsic allergic alveolitis
An interstitial lung disease involving inflammation of alveoli and smallest airways (bronchioles) of the lung caused by an allergic reaction to inhaled organic dusts containing microorganisms or proteins, and chemicals. Symptoms include chills, cough, fever, malaise, shortness of breath, loss of appetite and weight loss. (Human Disease Ontology, DOID_841)
